Disease: Fetal and neonatal alloimmune thrombocytopenia
Species: Homo sapiens
Database: Orphanet rare diseases and associated genes
Description: A rare hematological disease characterized by maternal alloimmunisation against fetal platelet antigens that are inherited from the father and different from those present in the mother, and usually presents as a severe isolated thrombocytopenia in otherwise healthy newborns.
Identifier: ORPHA:853
Parent terms: is a Rare hemorrhagic disorder due to an acquired platelet anomaly

Associated genes (6):
- ITGA2B (integrin subunit alpha 2b): candidate gene tested, (not yet assessed)
- GP1BA (glycoprotein Ib platelet subunit alpha): candidate gene tested, (not yet assessed)
- ITGA2 (integrin subunit alpha 2): candidate gene tested, (not yet assessed)
- ITGB3 (integrin subunit beta 3): major susceptibility factor, PMID:19821948
- CD109 (CD109 molecule): candidate gene tested, (not yet assessed)
- GP1BB (glycoprotein Ib platelet subunit beta): candidate gene tested, (not yet assessed)
